GOBP_ARTERY_MORPHOGENESIS
Homo sapiens, MSigDB 2026.2.Hs, GO biological process

artery morphogenesis

Exact source: GO:0048844

Members (57):
ACVRL1 ADAMTS9 AKT3 ANGPTL3 BMP4 BMPR1A CHRD COL3A1 DLL4 EDN1 EDNRA EFEMP2 ENG FOLR1 FOXF1 FOXH1 GJA5 HES1 HEY1 HEY2 HOXA1 HPGD JAG1 LDLR LRP1
LRP2 MDK MIR143 MIR145 MIR153-1 MIR205 MIR29B1 MIR329-1 MIR487B MIR494 MIR495 MYLK NF1 NFATC3 NOG NOTCH1 NRP1 PDGFRB PKD2 PROX1 RBPJ RTN4 SMAD7 SOX4 STRA6
TBX1 TBX2 TFAP2B TGFB2 TGFBR1 TGFBR2 VEGFA
